PRDM14
Mus musculus, Enrichr library JASPAR PWM Mouse 2025

Set type: genes with a predicted binding motif of a transcription factor near the promoter
Resource: https://jaspar.elixir.no/

Genes (1766):
Mapre1 Tmbim6 Clec10a Stil Tnnt3 Ptprb SERPINA3 Xrcc2 L3mbtl1 Slc47a1 Adcy10 Fam135b Gys1 U2surp Zbtb33 Brcc3 Jmjd4 Sos1 Rexo1 Misp MS4A6A CYP2A7 Zar1 Ldhb Grem1
Spatc1 Nfyc Mydgf Psca Slc6a4 Dscam Col11a2 Ifna7 Lmbr1 Septin8 Pih1d1 Or6b3 KRTAP5-11 Hdac6 Neurl2 Chd7 Taf12 Adcy1 Rwdd2b Efna1 Ceacam20 Bub1 Trub2 Itpk1 Liph
Batf3 Slc6a20b Nrxn2 Irx5 Il1rl2 Itprip Fbxo27 Msantd5 Tspoap1 Inha CCDC169-SOHLH2 Nms Phactr1 Cd200r1 Pip5kl1 Ssna1 Agtr1a Rnf25 Def6 Lcn10 Tfdp1 Slc9a9 Fam124b Mapkbp1 Mtpap
Mrrf Gucy2d Tes Ptprn Sphk1 Nudcd2 Anapc2 Ankrd61 Suv39h1 Ociad1 Myh8 SERPINA1 Erg28 Mid1ip1 Klk1 Hapln4 Mei1 Nanos3 Tubb3 Macrod1 Rinl Catsperz Tmem35a Slc6a1 Anp32a
Serpinb9 Cpap Cox5b Amot Pla2g2f OR5P2 Ino80 Lcn6 Zkscan5 Gata1 Sar1a Zfp740 Frmpd3 Tuba4a Brca2 Gkn1 Il11 Cspg5 Smco4 Ccdc61 Pttg1ip Nol3 Stard5 Dennd4c Plekhb1
Edc4 Lce1m F13b Ube2e3 Robo4 Nsun5 RNASET2 Rps9 Zfp775 Igfbp2 Gas2l3 Furin Snd1 Slc29a4 Tmem255b Gsdma OR8G5 Ccr6 Rrp1b Gtf3c4 Ufl1 Smad5 Sycp2l Sdhaf3 Tprg1l
Hook2 Vwf Sytl4 Fam171b Zfp354b Hps3 Capzb Orc6 Enpp6 Trmt9b Pappa2 Sftpc Tmprss4 Phf11 Pls1 Ppl B3gnt6 Hrh4 Lhx8 Cdipt Gins1 Tbc1d32 Gnao1 Mertk S1pr1
ZNF845 Srgap2 Rasgrf2 Etv3l Tpbg Nprl2 Gpr52 Bard1 Ube2q2 Mogat1 Arg2 Dll4 OR2A4 Pdrg1 Cytip Svs3a Erich6 Map7 Or5b3 TP53TG5 Aadacl4 Blmh Ncapg Panx3 ZNF475
Tirap PRAMEF7 Tsnax Ccnyl1 Ptp4a3 Rplp2 Mzf1 Cfap144 SERPINB3 Wdr77 Sh3bgrl2 YAE1 Gm527 Cflar Fbxl13 Ccer2 OR11L1 Morn3 Sall1 Srms Alkbh6 Clcn7 Cox7a2l Emp3 Rps5
Prl Cd74 Ubr7 Ffar4 Ak8 Mybpc3 Rps6kc1 Pnpla7 Rab43 ST20-MTHFS Kncn Capn3 Kcna4 Slc49a3 Rxrg Gpr179 Rgs11 Abracl Ccdc42 Adrm1 Ddx24 Scamp5 Atp4b Dnmt3l Inhca
Phka1 Zfp553 Kctd19 Ppt1 Ccm2 MAGEC3 ZNF561 Tmem11 Mtrf1 Tldc2 Adrb3 Ctf1 Nap1l2 Brd1 Crybb1 Ndufb2 Plppr3 Acad10 Dpep3 Tfpt Ms4a3 Cdc14a Gzmb SLC35E2B Tmem79
Hsph1 Mgst3 Dock11 OR52I1 Lsm12 Katnb1 Stx11 Lrpap1 KRTAP10-11 Cntn5 Psmd9 Magea10 Slc38a1 Hexd Cs Lgals12 Rims3 Rab3il1 Zfp280d Miip Map4k5 Gnpnat1 Srp72 Siva1 Epn2
Ctxnd1 Slc13a3 Lats2 Emilin1 Foxj3 Tyk2 Wdr74 Odad4 Ltk Shh Rab2a Mocs1 Hsd17b10 Sema6d Dpep2 Mapk7 Mageb6-ps Vdac2 Fscb Iba57 Igfbp6 Npw Tgfb1i1 Cd55 Gprc5a
Slc8b1 ARMCX5-GPRASP2 Camkk1 ZNF724 Dyrk3 Fgf22 Slc4a1 Armc10 Mrpl3 Tspear Prkra Prdm14 Klrb1 Il4 Cela3a Rxrb Ifi30 Spint4 Sncg Pld5 OR14A2 Tmem190 Zbtb26 Metap2 Zfpm1
Ttl FKBP1C Prss33 Slc9a4 Mterf1a Plekha6 Arhgdia Rel Ankfy1 Slc8a1 Xk Cnot9 DYNLT2 Bst2 CYP3A5 Diablo Mrps11 Tnfsf9 Aimp2 Dnal4 Ccdc97 Npff Edem3 Psmc6 Or6c75
Ropn1l Rpl35 Tmem120a Ttc33 Lrrc74b Saxo1 Scrn2 Mrps16 Aatf Fgf9 Or4c15 Ano1 Zfp142 Tfb2m Kdm4d Med12 Snx2 Prc1 Zfp92 Xirp1 Cabp2 Bltp3a Bcl6b Tle5 Rexo2
F11r Tceal8 Adamts7 Ints10 Twf2 Fam43a Or5d3 Tac4 St18 Ppp4r3c1 Grn Ralgapb Foxk2 Or10p1 Pdzd4 Erich1 Or5an1 C1s1 Neu4 Snap91 Bcl7a Mbnl3 Klhl6 Ndn Tarm1
Pate2 Trp53rkb Cdk2ap1 Phox2b C1qtnf4 Alkal1 Med28 Mrpl41 Coro1b Cpsf6 Eef1akmt2 Zfp652 Trim21 Nanog SLC60A2 Dpy30 Nrros Prss2 Prss37 Myo1h Capn11 Mdk Tbrg4 CTAG1B Klhl41
Fa2h Golt1a Hapln1 B3galt2 Spata2 Ube2z Higd1b Numb Wfdc11 Zcchc4 Pcdhga11 Usp2 Obp2b Smim8 Prrc2c Casq1 Sycp3 Mtrfr Cfap73 SSX4B Creb3l4 C1qtnf5 Rnf215 Fam91a1 Pacrg
Prkn Rag2 Otp Saxo5 Cdca3 Mboat1 Or4e1 Tmem184a OR7G2 Akr1c6 Ccdc66 Atp6v1f EIF5AL1 Rpl3l Cpne1 Or9q2 Becn1 Sstr5 Aoc1 Rgs8 Nanos1 Cuedc2 Maml2 LOC102724560 Ap1m2
Vegfc Trim71 Prickle3 Exosc5 Itln1 Colq Dedd Matn1 S100a4 PRR23B SPATA31F1 Stpg2 Dlc1 Ift70b Adamts20 OR2A1 Gm2a Ppp1r14a Jtb Ipo4 Mat1a Eif4g3 Hsd17b2 Atf4 Lrrc14
Adgrb1 Prpf40b Krtap4-1 Ccdc74a Tpsb2 Reck OR5H15 Rasgef1b Prickle4 Shisal2b Inpp5a Fbxo24 Adamts13 ZNF233 OR4C5 Spem1 Sp7 Becn2 Hpgds Nr5a1 Ikzf4 Chchd2l2 Bcl11b Lrp1b Tex44
Or10w1 Atg16l2 Mrps31 Rragb KRTAP13-3 Zfp280c Ppp2r5b U2af2 Leprotl1 Dhdds Cfap43 Kcnv2 Pknox1 Lair1 Smim22 Ms4a1 TNFRSF10D Tie1 4933427D14Rik Bsx Bex2 Or4f17 Slc22a3 Krt78 Ms4a2
Srrm3 Tnfaip8l2 Pwp2 Igsf9b Or2a14 Pabpc1l2b Nuak1 Ell2 Taf7 Klhdc1 Cyp2s1 Igf2 Rhoj Pgghg Eno1 Pax9 Vmo1 Zfyve19 Il12b Hnf1b Acer2 P2rx6 Unc13d Mrm2 Hey2
Il1b Rabgap1 Men1 Eml6 Cep95 Tmem19 Rpl15 Add2 Slc6a12 Pnma8b Rasa3 SPIN2B FAM9B Teddm1a Tbx5 Gsdmc Eid3 SLFN12L Srp54a Scnn1b Snrpd2 Dmtf1 Hspbap1 Sh2d6 Gucy2c
Ceacam19 Chordc1 Ackr4 Or10g9 Faxc Tnnc1 Cage1 Kif22 Ap1g2 Mapk1 Tspyl5 Msantd4 Lrrc20 Ahctf1 H4C15 Stim1 Psma7 CES2 Lipm Il11ra1 Btrc Sh2b3 Acot9 Iyd TAS2R1
Proz Gcn1 Aass Syp Matcap2 Tlcd2 Xylt1 Irf7 Luc7l Insr Coa4 Scd1 Pcyt1b Hdac7 Fpr2 Fmnl1 Rras Ranbp3l Edf1 Pi4ka Smg5 Ddah2 Pmaip1 Fbxo44 Alyref
Cmc1 Mboat2 ZNF597 Fam32a Ciao2b Il17b OR2T5 Entpd7 Kremen2 Slit3 S100a9 Chia1 Ier3 Trim5 Krt16 Rbm12b1 Samd11 Tctn3 Plaat3 Actr10 Kiss1 Dnpep Cd209a Smpd2 Gdap1
Rnf5 TCL1B RBMY1D Tnks2 Cimap2 Ints6 Capns1 Cilp2 Crls1 Eml2 Defa6 Bpnt1 Pde1c Prkcsh Dzip3 Spg21 Tmed10 Pkmyt1 Soat2 LY6S PNMA6F Rgs4 Ndufb11 Hint3 Slc25a34
Phpt1 Or2h1 Or52a5 ZNF853 Tm9sf1 Or6s1 Zfp768 Pla2g4f Bnip5 Gga1 Ugdh Scn3a Vps51 Brix1 Optc Cdc42ep5 Emc9 Frmd8 Rraga Epcam Top2b Ccdc69 Rbm10 Atp1a4 Ddost
Cacna2d3 Fam20c Lgalsl Prpf6 Slc2a12 Cdkn2b Sh2d4b Cimip7 Or56b1 Mycbp Pcdha4 Foxa3 Cracr2a Lrrc36 Mybph OR4X2 Idi2 VN1R5 Cox7a1 Tsga10ip Cdh15 Pola2 Sepsecs Col2a1 Ufd1
OR10AG1 Ptpn6 Mc1r Mia Atad2b Polr3d TP63 Tbx4 Hmmr Paqr7 Fam98a REG1B Eif5b PWWP4 Snrnp27 Txndc17 St3gal1 Itga8 Inafm2 DHRS4L2 Dennd6b Pcdhga8 Mycbp2 Rpap1 Slc39a14
Scml4 Sorbs3 Them5 Smarcc1 SULT1A4 Kpna6 Zfp451 Creg1 Ctu1 Kprp Or4b1 Sap18 Abcb1b ZNF429 Cdhr5 Or5m3 Dnah1 Ccnd3 Serpina5 Tada3 Ninj1 Ms4a14 Rora Stom Or11h7
Aldh16a1 Ugp2 Mocs2 Sgip1 Nol11 Slc2a1 Rab33b Lipe Msantd7 Asdurf Pdpk1 LILRB5 Scn1b Efr3a Apoa5 Snap47 Areg Plxnb3 Rpl18a Cops2 Slc45a1 Krt33a Pms2 Agrp Ly6l
Pglyrp4 Duox1 Cfap161 Tnni3 Elmo3 Rmdn1 Sp8 Slc44a4 Tmem89 Casq2 Zfand5 Upk1a Ifit1bl2 Ggcx Nlrp4e Eif4a3 Cks1b Dnal1 Lactb Hid1 Grhpr Alox12b Apol7a SULT1C4 Ubc
Pnkp Mt3 Or6c70 Mpz Sltm Ear3 HBA2 Map3k2 Mrgprx1 Myo7b TRIM6-TRIM34 Matk Vim Rhoh Sarm1 Apex2 Hs3st3a1 Or4k15 Mycn SIAH1 Tmt1a Fgl1 Sardh Gfra2 Oprl1
Il17f Usp32 Mccc2 Aknad1 Gprc5c Arhgdib Igflr1 Trappc11 SULT1C3 Ccndbp1 Klhl11 Kcnj13 Gpcpd1 Cxadr Rbm17 Lrrc25 Armh3 Vil1 Whamm Card19 Dusp28 Akap5 Slc61a1 C3 Ppie
Mbnl1 Zfp212 Ppy Notch3 Tvp23a TAS2R7 Ushbp1 Hif1an Cxcl12 Srfbp1 Lamp2 Dgkd Esam Arhgef38 Pde4a Pzp2 Pmis2 Glipr1 Zmiz2 Htr2c Celf2 Slc39a2 Glmp Trim65 Rap1gap2
Fmnl3 Pgf Pdp2 Asgr1 Mab21l4 Hvcn1 Adgrf5 Hnf1a Fbxl15 Gimap5 Hmcn1 Blvrb Tmem225 Pnpla2 Zbtb24 Ermard Nol10 Rnaseh2b Stk36 Arid5a Zbtb6 Ppig Tdrd7 Lrrc24 Chst13
Olr1 Polr1g Swap70 Dbndd1 DEFB129 Gabpb1 Ccdc91 Tent5d Pla2g4d Clps Cidec Pbx2 Myod1 Adarb2 Crocc2 Rbm8a Mipep Slc22a7 Potefam1 Nkrf Dnajb6 OR5B2 Sh2d3c Aqp11 Trim42
Fbxo7 Tlcd4 Morn4 Rptn Lrrc39 Thbd Map4k2 Tssk4 ZNF892 Dhrs7 Pgrmc1 Mmp28 Mamdc4 Krt15 Naxd Lrrc71 Hes7 Ost4 Klc3 SLCO1A2 Snap29 Ppil6 Depdc7 Zfp385c Cdhr2
Pmpcb Grb14 Taf7l ZNF34 Klf3 Apod Il2rg Gps2 Lrr1 Ern1 Rgs16 Piga Senp2 Shc1 Clec2d Hpca Ptgdr2 Micu1 Glipr1l1 Sh3rf1 Hs6st1 Ccdc126 Gnl3l R3hdm4 Sfxn3
Exosc9 Zfp667 Gmppa Dydc1 Gabrg2 Fkbpl Scn7a Gstm1 Ift88 Ptges3 Hoxb7 Slc45a4 Mpp3 Ifi211 LOC107987479 MIURF Gabrb2 Myoz3 Cdc5l Rtn4rl2 Spata45 Pck2 Tox4 Aspg Cxcl3
Rrad Usp9x Ccdc186 Micos13 Awat2 Ttc34 Kif3a Krt222 Slc38a8 Slc26a8 Tbc1d4 Tgfbr2 Prmt6 Ccdc107 Otc Fancb Card9 Hnf4g Scel SPINK9 Slc22a17 Shf Ibtk Trim62 KIAA0040
M1ap Pkhd1l1 KRTAP4-3 Pebp4 Ppcdc Nosip Cpz Gpatch2l Art5 Tubb4a Cldn16 Bltp3b Jchain Trim43b Rasal3 Scgb3a2 Txndc8 Ints3 Rapgefl1 Vps35 Kti12 TGIF2LY H2ac4 Sult2a1 Abcf3
Haus2 Acbd4 Prss54 Xcr1 St6gal1 Dhcr7 Tsacc TCP11X1 Or52b4 SMIM47 Asb6 Nkx6-3 Nudt5 Mapk13 Kifc3 Rspo4 Mstn Gpr17 Ppp3ca Clca2 Emcn Oxt Sf3b4 Haus5 Prrg2
Arhgef10 Sp9 Erfl POLR2J3 Nr2e3 Nova2 Fam3b Clcnka Slc35a2 Eci2 Sh2d1b1 Tex36 Ak2 Prpf3 Diras2 Kif12 Tkt Ccdc185 Eif1ax Sec61g Igfbp4 Dnajc17 Ensa Lrrc57 Trmt2b
Lzts1 Glmn Scarf2 Or4d2 Ggct Apba1 Selenoi CENPS-CORT Slc30a10 Ccdc177 Drap1 Parp3 Neurod2 Chrm1 Mphosph9 Mcm7 Acvr1c Or8a1 Dph1 Cryba1 Vsig10l2 Osbpl5 Or5k3 TAS2R14 Idua
Plagl2 Sptbn4 Ppp1r27 Fam204a Actrt1 Mpp2 Chek2 Ankrd39 Septin1 Pla2g7 Tbxa2r Sox1 Exosc10 Sdcbp2 Stab2 Orai3 Ccl8 Rgs20 OR4C16 Lgi1 Sirpb1a Krt26 Cdk5r1 KRT6C Nlrp2
Cacna1f Prdx4 Ube2f Blzf1 Mmp3 Tbx6 Dnali1 Mknk2 Cnga1 Crebl2 Mpped1 Lclat1 Grxcr2 Slc38a11 Egfl7 Wdr38 Cd300lf Mroh7 Atp6v1g2 Gfod2 Tmprss5 Ahsg Mospd2 Atosb Nol12
Pex16 Insyn2b Scnn1g Usp25 Kctd14 Lrch4 Bcl2l14 Abcd1 Tmem150b Cdnf Lnx1 Mapk8ip2 Pkig Hmgn5 Sema3d Gper1 Capn9 Ldhd Fgd5 Dlec1 Tomm22 Ang CYP2F1 Tnnc2 Ackr5
Nek2 Kcna7 ZNF850 Adss1 Rab9 Rwdd4a Ccdc39 Chmp2a Golm1 Naca Serpinb6a Pold2 Spmip6 S100a14 Cnst Gemin5 Sart1 Pofut1 Thoc6 Erc2 Dnaaf4 Dll3 Cip2a TAS2R10 Evi5
Cuta Ebf1 Osgin2 Daglb Or10a3 Pabpc6 Ifngr1 Rnf114 Pcdhga5 Mageb2 Atoh1 Klk13 Tgoln2 Or10g3 Dnajc28 Mrps22 H2ab2 Slc34a2 Gprc5b Glipr1l2 Abca5 Sctr Miox FAM209B Or51f1
Prr29 Cd48 Or6c68 Sgpp2 Slc39a7 Nlrp9b Gpr151 Selenbp1 Rps6kb2 Ubl4a Dcps Fkbp11 Doc2a Avpr1a Grm6 Dusp29 Fndc9 Rpl26 Best1 ZNF747 Mospd1 Cxxc1 Ralgapa1 Tm4sf4 Smim15
Cd96 Sema3b C1qb Mef2b Cbr1 OR2AK2 Ctss Sbk3 Arl13b Dmap1 OR4C46 Rbm18 Btk Vwa3a Spag8 Pycr2 Zkscan7 Csta1 Zwint Col6a5 Mtfp1 Ift43 Degs1 Or4s2 Casp8
Serpina1f Adgrg5 Tent5b Pole3 Sh3bp4 Eps8l3 Dsg3 HLA-DMB Cfap90 Phex Slc16a4 Ptpn3 Oas3 Neil2 Sdr42e1 Mapre2 Ppp1r16b Pvalb Emid1 Smim40 Clvs2 Dmrt1 Dnajc5 Azgp1 Vsig2
Slc6a17 OR8H3 Myh7 Adra2b OR7A17 Atp6ap1 Pelp1 Pigv Prnp Ube2v1 Il18bp Zscan18 Cln6 Cdc123 Ttc39c Tff3 FCGR2C Pex12 Zc2hc1b Bricd5 Cfap141 Rab5c Mapk1ip1l Pheta1 Neo1
Fem1b Ddx5 Bambi Egr2 Asic3 Prom1 Aldh1a1 Havcr1 Atmin Plcd3 Rdh16 Plec Sncb Retnlb Atp5pb Fhdc1 Bpifa1 Atxn7l2 Tbc1d9 Mamld1 Cldn11 Abtb2 Ranbp17 Tmem18 Irgm1
Rit2 Bltp1 Sco2 Ap2m1 Immt Pcp2 Sdr9c7 Zfp426 Vps37a Krtap5-2 Kif2b Gli2 Ogfod3 Arhgap9 Mmp13 Sys1 Slc38a5 Wtap Sack1a Timm21 Adarb1 Mia3 Fank1 Dcaf7 Slc4a5
Dmrt2 Otog Cep131 Crygc Cd37 Klf17 Zmat2 DYNLT1 Angptl2 Cd59a Anxa7 Nat8 Trarg1 Srsf7 Arhgef9 Sympk Tasl Gpatch3 Phaf1 Syt9 Cstl1 Fgf6 Lhfpl3 Serpind1 Hamp
Cel Msl3l2 Btbd19 Or8k3 OR8G3 Ttf2 Blk Baiap3 Cdhr3 Plpp7 Tmod3 Or4d6 Kcnc3 Rangap1 CCL23 Aph1a H2al3 Nmur1 Lgals3 Tifab Cpne3 Lsm14b Guca1b Marchf1 Ube4a
Ccdc28b Ggact Smpd1 Alpk2 Zscan26 INS Cox4i2 OR7G1 Riox1 Mllt11 Tmem63c Prpf4b Zxdc Spart Clec4d Asap2 Slc35b1 Gosr2 Nodal Pard6a Txndc9 Ltf Pjvk Tigit Sec61b
Icam2 Pcdhb5 Abca4 Bfar Pmepa1 Or52p1 Frat1 KRTAP4-5 Rbmxl1 Recql4 Abi2 Trappc6b Slc60a1 Armcx4 Cldnd1 Wac Dhx37 Fmo1 Slc4a9 Ntaq1 Kbtbd11 Hsd3b1 Pde6a ZNF780A Riiad1
Nlrc4 Psmd13 Lrrtm2 Laptm5 Tmem62 Unc45a Nxf2 Clasp1 Desi2 Kcnma1 KHDC1L Fundc1 Lbx1 Rps13 Psmf1 Ttyh1 Olig2 Ube3a Nphs2 Kansl1 Galntl6 Mrpl16 Tekt1 Ahcy C5ar1
Psmd8 Ppp4r4 Galm Rpl29 Ttc39a Lzts2 Dctn4 Tex13d Klrc1 OR2AJ1 Wars2 Hcfc1r1 Agfg1 Catsperg2 Dtx4 Megf8 Elovl7 Ugt1a7c Or2w1 Clns1a Gpx3 Gpat3 Orm2 Cthrc1 Or51e1
Prok1 Tmem210 Myef2 Lrrc66 Tom1l2 Shoc1 SERPINB1 Mogat2 Pttg1ip2 Tnfrsf14 Spns1 CLDN34 Wdr35 Bckdha Otop1 Sema3f Polrmt Ipo9 Znrf1 CLEC4C Cd40 Fbxw11 Lypd3 Ift52 Rab2b
OR7D4 TAS2R13 Emd Calb1 Gon7 Alg2 Abcf2 Or10ad1 Gbp6 Or9i1 Tex11 Gprasp2 Aopep Gal3st3 Ces1g Slc10a5 Treml1 Kng1 Rcsd1 H1f2 C1qtnf1 Cwc15 Slc66a2 A1bg Oas1b
Erich5 Ccr3 Atp12a Pcbp3 Or8j3 Zc3h7b Slc6a15 Hspa14 Tex101 Cubn Ramp1 Spop Syngap1 Gimap8 Myo1g Champ1 Kirrel2 Ramac Fam110a Slc34a1 Bcl2a1a Fam8a1 Abca2 Acd Utp25
Ptpmt1 Amn1 Or2ag2 Pus1 Umps Cx3cl1 Or5c1 Mpg Atp6v0d2 OR4A16 Mccc1 Mog Pdlim2 Gins2 Cdpf1 Dcaf10 Aif1l OR14C36 Anxa3 Flcn Cd36 Tmem235 Eno2 Aqp8 Ak1
Fbxw20 Gas2l2 Ovol3 Selenow Maff Cc2d2a Vamp2 ZNF274 Pou5f1 Or52r1 Mad2l1 Pdzd2 Large2 Cd6 Fam111a Lmf1 Clec7a Mob4 Hoxb4 Nalcn Ghsr Wnt10a Acaa1a Vcl DEFB4B
Ccng1 Slc12a5 Gmnc Ppp5c Rint1 Lix1 Sycn Eif2s1 Igsf8 Pabpc4 Ptf1a Arhgap30 Npy5r Rp9 Tex46 Prr15
